Glycogen synthesis
Rattus norvegicus, Reactome, Enrichment Map gene sets

Identifier: R-RNO-3322077.1
Note: members projected from human orthologs

Genes (6):
Gbe1, Gyg1, Gys1, Pgm1, Ppp1r3c, Ugp2
